Organism: Xenopus tropicalis
Source: Gene Ontology annotations
Aspect: biological process
Evidence codes: IBA biological aspect of ancestor

Genes annotated directly: involved in, IBA (8):
- rhobtb2 (Rho related BTB domain containing 2)
- rhog2 (RHOG family member 2)
- rac3 (Rac family small GTPase 3)
- rhog (ras homolog family member G)
- LOC116408406 (rho-related BTB domain-containing protein 2-like)
- rac2 (Rac family small GTPase 2)
- ppp2r3c (protein phosphatase 2 regulatory subunit B', gamma)
- rhobtb1 (Rho related BTB domain containing 1)

Further genes annotated to more specific terms (21):
- iqgap2 (IQ motif containing GTPase activating protein 2)
- rtkn (rhotekin)
- nckap1l (NCK-associated protein 1-like)
- epb41l3 (erythrocyte membrane protein band 4.1-like 3)
- epb41 (erythrocyte membrane protein band 4.1)
- nckap1 (NCK-associated protein 1)
- llgl1 (LLGL1, scribble cell polarity complex component)
- rock1 (Rho-associated, coiled-coil containing protein kinase 1)
- epb41l1 (erythrocyte membrane protein band 4.1-like 1)
- epb41l2 (erythrocyte membrane protein band 4.1-like 2)
- arpc1a (actin related protein 2/3 complex subunit 1A)
- llgl2 (LLGL2, scribble cell polarity complex component)
- anln (anillin, actin binding protein)
- arpc2 (actin related protein 2/3 complex subunit 2)
- rock2 (Rho-associated, coiled-coil containing protein kinase 2)
- iqgap3 (IQ motif containing GTPase activating protein 3)
- arpc1b (actin related protein 2/3 complex subunit 1B)
- rhoq (ras homolog family member Q)
- fmnl1 (formin like 1)
- fmnl3 (formin like 3)
- iqgap1 (IQ motif containing GTPase activating protein 1)

GO term: cortical cytoskeleton organization
A process that is carried out at the cellular level which results in the assembly, arrangement of constituent parts, or disassembly of cytoskeletal structures in the cell cortex, i.e. just beneath the plasma membrane.
Identifier: GO:0030865
Synonyms: cortical cytoskeleton organisation
Parent terms: is a cytoskeleton organization
Child terms with annotated genes: cortical actin cytoskeleton organization (21)
